Relations of Homo sapiens HSD17B10 in curated interaction databases, through Pathway Commons

HSD17B10 interacts with AAR2 (BioGRID) [PMID 28515276]; AARS1 (IntAct/BioGRID) [PMID 29128334]; AARS2 (BioGRID) [PMID 34079125]; ACAA2 (BioGRID) [PMID 26344197]; ACAD9 (BioGRID) [PMID 32877691]; ACAT1 (IntAct/BioGRID) [PMID 29128334]; ACE2 (BioGRID) [PMID 36057605]; ACOT7 (IntAct/BioGRID) [PMID 29128334]; ACTR2 (IntAct/BioGRID) [PMID 29128334]; ACTR3 (BioGRID) [PMID 26344197]; ADI1 (BioGRID) [PMID 35831314]; ADSS2 (BioGRID) [PMID 26344197]; AGR2 (BioGRID) [PMID 30575818]; AGR3 (BioGRID) [PMID 35831314]; AIFM1 (IntAct/BioGRID) [PMID 29568061, 31536960, 34079125]; AKR1B1 (BioGRID) [PMID 26344197]; AKR1B15 (BioGRID) [PMID 26344197]; ALDH3B1 (BioGRID) [PMID 22496890]; ALDOA (BioGRID) [PMID 22496890, 26344197]; ALDOC (BioGRID) [PMID 26344197]; ALYREF (IntAct/BioGRID) [PMID 29128334]; ANLN (BioGRID) [PMID 31586073]; ANO7 (BioGRID) [PMID 32176628]; ANXA2 (IntAct/BioGRID) [PMID 29128334]; APP (IntAct/BioGRID/HPRD) [PMID 9338779, 15087549, 32814053].
HSD17B10 interacts with ARFGAP2 (BioGRID) [PMID 26344197]; ARFGAP3 (BioGRID) [PMID 26344197]; ARHGAP36 (IntAct/BioGRID) [PMID 32203420]; ARHGAP9 (IntAct/BioGRID) [PMID 32203420]; ARHGDIA (IntAct/BioGRID) [PMID 26344197, 29128334]; ARHGDIG (BioGRID) [PMID 26344197]; ARHGEF15 (BioGRID) [PMID 32203420]; ARL11 (BioGRID) [PMID 35844135]; ARPC3 (BioGRID) [PMID 26344197]; ASB1 (BioGRID) [PMID 24337577]; ASXL2 (BioGRID) [PMID 36180891]; ASXL3 (BioGRID) [PMID 36180891]; ATG16L1 (BioGRID) [PMID 30196744]; ATG5 (BioGRID) [PMID 33024031]; ATP1B1 (BioGRID) [PMID 26344197]; ATP1B3 (BioGRID) [PMID 26344197]; ATP5F1A (BioGRID) [PMID 22496890]; ATP6V1H (BioGRID) [PMID 26344197]; AUH (BioGRID) [PMID 32877691]; AURKAIP1 (IntAct/BioGRID) [PMID 29568061]; AURKB (BioGRID) [PMID 31586073]; BAG1 (BioGRID) [PMID 34428256]; BAP1 (BioGRID) [PMID 35446349]; BAX (IntAct/BioGRID) [PMID 29128334]; BCL2L14 (IntAct/BioGRID) [PMID 30833792].
HSD17B10 interacts with BID (IntAct/BioGRID) [PMID 29128334]; BIRC3 (BioGRID) [PMID 30948266]; BSG (IntAct/BioGRID) [PMID 29128334]; BUB3 (IntAct/BioGRID) [PMID 29128334]; BZW1 (BioGRID) [PMID 26344197]; BZW2 (BioGRID) [PMID 26344197]; C1QBP (BioGRID) [PMID 32877691]; C9orf78 (BioGRID) [PMID 35241646]; CA3 (BioGRID) [PMID 33961781]; CACYBP (BioGRID) [PMID 26344197]; CALU (BioGRID) [PMID 26344197]; CAND1 (IntAct/BioGRID) [PMID 21145461]; CAPZB (BioGRID) [PMID 35271311]; CCAR2 (IntAct/BioGRID) [PMID 29128334]; CCDC6 (BioGRID) [PMID 35384245]; CCNF (BioGRID) [PMID 33729478, 36114006]; CCT2 (IntAct/BioGRID) [PMID 29128334]; CCT7 (IntAct/BioGRID) [PMID 29128334]; CCT8 (IntAct/BioGRID) [PMID 29128334]; CD2BP2 (IntAct/BioGRID) [PMID 29128334]; CDC42 (BioGRID) [PMID 31478661, 31871319]; CDK1 (IntAct/BioGRID) [PMID 29128334]; CEP135 (IntAct) [PMID 35709258]; CFTR (IntAct) [PMID 36012204]; CHD3 (IntAct/BioGRID) [PMID 21900206].
HSD17B10 interacts with CHMP4B (BioGRID) [PMID 31586073]; CHMP4C (BioGRID) [PMID 31586073]; CHTOP (IntAct/BioGRID) [PMID 29128334]; CLIC1 (BioGRID) [PMID 26344197]; CLPP (BioGRID) [PMID 31056398, 32628020]; COIL (BioGRID) [PMID 34079125]; COPE (IntAct/BioGRID) [PMID 29128334]; COPS5 (IntAct/BioGRID) [PMID 21145461]; COPS8 (IntAct/BioGRID) [PMID 29128334]; COX4I1 (BioGRID) [PMID 34079125]; COX8A (BioGRID) [PMID 34079125]; CPS1 (BioGRID) [PMID 22496890]; CPSF6 (IntAct/BioGRID) [PMID 29128334]; CPVL (IntAct/BioGRID) [PMID 29128334]; CS (BioGRID) [PMID 22496890, 32877691, 34079125]; CSNK2B (IntAct/BioGRID) [PMID 29128334]; CTNNA1 (IntAct/BioGRID) [PMID 29128334]; CTPS1 (IntAct/BioGRID) [PMID 29128334]; CUL1 (IntAct/BioGRID) [PMID 21145461]; CUL3 (IntAct/BioGRID) [PMID 21145461, 35563538]; CUL4A (BioGRID) [PMID 30945288]; CUL4B (IntAct/BioGRID) [PMID 21145461]; CUL5 (IntAct/BioGRID) [PMID 21145461]; CUL7 (BioGRID) [PMID 24711643]; DARS1 (IntAct/BioGRID) [PMID 29128334].
HSD17B10 interacts with DBT (BioGRID) [PMID 33961781]; DCAF4 (BioGRID) [PMID 37689310]; DDR2 (IntAct/BioGRID) [PMID 35384245]; DDRGK1 (BioGRID) [PMID 32807901]; DDX19A (IntAct/BioGRID) [PMID 29128334]; DET1 (BioGRID) [PMID 37689310]; DKC1 (IntAct/BioGRID) [PMID 29128334]; DLD (IntAct/BioGRID) [PMID 26344197, 29128334]; DLST (IntAct/BioGRID) [PMID 29128334]; DNAJC15 (BioGRID) [PMID 33957083]; DNM1L (IntAct/BioGRID) [PMID 29128334]; DUSP26 (BioGRID) [PMID 27432908]; DYNC1H1 (IntAct/BioGRID) [PMID 29128334]; ECT2 (BioGRID) [PMID 31586073]; EEF1A1 (BioGRID) [PMID 26344197]; EEF1B2 (IntAct/BioGRID) [PMID 29128334]; EEF1D (IntAct/BioGRID) [PMID 29128334]; EEF1E1 (IntAct/BioGRID) [PMID 29128334]; EEF1G (IntAct/BioGRID) [PMID 29128334]; EEF2 (IntAct/BioGRID) [PMID 26344197, 29128334]; EFTUD2 (BioGRID) [PMID 28515276]; EGFR (BioGRID) [PMID 24797263]; EGLN3 (BioGRID) [PMID 26972000]; EIF3D (IntAct/BioGRID) [PMID 29128334]; EIF3I (IntAct/BioGRID) [PMID 29128334].
HSD17B10 interacts with EIF4A3 (IntAct/BioGRID) [PMID 29128334]; ELAC2 (BioGRID) [PMID 26344197]; ELAVL1 (IntAct/BioGRID) [PMID 29128334]; EMC4 (BioGRID) [PMID 27342126]; ENO1 (BioGRID) [PMID 26344197]; ENO2 (BioGRID) [PMID 26344197]; ENO3 (IntAct/BioGRID) [PMID 26344197, 29128334]; ERBIN (IntAct) [PMID 31585087]; ESR1 (IntAct/BioGRID) [PMID 31527615, 33731348]; ESR2 (BioGRID) [PMID 29509190]; ETFDH (BioGRID) [PMID 22496890]; EZR (BioGRID) [PMID 26344197]; FABP5 (BioGRID) [PMID 26344197]; FAF1 (IntAct/BioGRID) [PMID 21900206]; FASN (IntAct/BioGRID) [PMID 29128334]; FASTKD3 (IntAct) [PMID 20869947]; FEN1 (IntAct/BioGRID) [PMID 29128334]; FGD5 (BioGRID) [PMID 33762435]; FGFR1 (IntAct/BioGRID) [PMID 31980649]; FKBP1A (BioGRID) [PMID 26344197]; FKBP1B (BioGRID) [PMID 26344197]; FKBP2 (BioGRID) [PMID 26344197]; FLNC (BioGRID) [PMID 35831314]; FN1 (BioGRID) [PMID 19738201]; FUBP1 (BioGRID) [PMID 35831314].
HSD17B10 interacts with FZR1 (BioGRID) [PMID 33306668]; G3BP2 (BioGRID) [PMID 35271311]; GABARAP (IntAct) [PMID 20562859]; GABARAPL1 (IntAct) [PMID 20562859]; GABARAPL2 (IntAct) [PMID 20562859]; GATD3 (BioGRID) [PMID 32877691]; GFM1 (BioGRID) [PMID 32877691]; GLTP (BioGRID) [PMID 35831314]; GLUD1 (BioGRID) [PMID 22496890]; GLUL (BioGRID) [PMID 22496890]; GNB1 (IntAct/BioGRID) [PMID 29128334]; GPX4 (BioGRID) [PMID 26344197]; GRSF1 (BioGRID) [PMID 23473034, 29395067, 32877691]; GUK1 (BioGRID) [PMID 35831314]; H2AC4 (IntAct/BioGRID) [PMID 29128334]; H2AC7 (IntAct/BioGRID) [PMID 29128334]; H2AC8 (IntAct/BioGRID) [PMID 29128334]; H2AX (IntAct/BioGRID) [PMID 20000738]; HADHA (BioGRID) [PMID 22496890]; HADHB (BioGRID) [PMID 22496890]; HBA1 (IntAct/BioGRID) [PMID 29128334]; HBA2 (IntAct/BioGRID) [PMID 29128334]; HBB (IntAct/BioGRID) [PMID 29128334]; HDAC1 (IntAct/BioGRID) [PMID 29128334]; HDAC5 (BioGRID) [PMID 21081666].
HSD17B10 interacts with HDAC6 (BioGRID) [PMID 35676659]; HDGF (BioGRID) [PMID 21907836]; HERC5 (BioGRID) [PMID 34147029]; HEXIM1 (BioGRID) [PMID 29845934]; HINT2 (BioGRID) [PMID 32877691]; HMGB1P1 (IntAct) [PMID 29128334]; HMGCL (BioGRID) [PMID 22496890]; HMGCS2 (BioGRID) [PMID 22496890]; HNF4A (BIND) [PMID 14988562]; HNRNPA1L2 (IntAct/BioGRID) [PMID 29128334]; HNRNPA2B1 (BioGRID) [PMID 26344197]; HNRNPA3 (BioGRID) [PMID 26344197]; HNRNPAB (IntAct/BioGRID) [PMID 26344197, 29128334]; HNRNPDL (IntAct/BioGRID) [PMID 29128334]; HNRNPH3 (IntAct/BioGRID) [PMID 29128334]; HNRNPUL2 (IntAct/BioGRID) [PMID 29128334]; HPRT1 (IntAct/BioGRID) [PMID 29128334]; HROB (BioGRID) [PMID 32528060]; HSCB (BioGRID) [PMID 33957083]; HSP90AA5P (IntAct) [PMID 29128334]; HSP90AB3P (IntAct) [PMID 29128334]; HSP90B1 (IntAct/BioGRID) [PMID 29128334]; HSP90B2P (IntAct) [PMID 29128334]; HSPA1A (BioGRID) [PMID 32687490]; HSPA1B (BioGRID) [PMID 32687490].
HSD17B10 interacts with HSPA7 (BioGRID) [PMID 32687490]; HSPA9 (BioGRID) [PMID 26344197]; HSPD1 (IntAct/BioGRID) [PMID 29568061]; HSPE1 (IntAct/BioGRID) [PMID 29128334]; HTRA2 (BioGRID) [PMID 17266347]; HTT (IntAct) [PMID 17500595]; HUWE1 (BioGRID) [PMID 25147182]; IGHG1 (IntAct) [PMID 28514442]; IGHG2 (IntAct) [PMID 28514442]; ILF2 (IntAct/BioGRID) [PMID 29128334]; ISYNA1 (BioGRID) [PMID 26344197]; ITGA4 (BioGRID) [PMID 22623428]; JUN (IntAct) [PMID 25609649]; JUP (BioGRID) [PMID 27684187]; KARS1 (IntAct/BioGRID) [PMID 29128334]; KAT6A (BioGRID) [PMID 36180891]; KDR (IntAct) [PMID 31585087]; KIF14 (BioGRID) [PMID 31586073]; KIF23 (BioGRID) [PMID 31586073]; KPNB1 (IntAct/BioGRID) [PMID 29128334]; LAMP1 (BioGRID) [PMID 22863883]; LARP7 (BioGRID) [PMID 29845934]; LGALS9 (BioGRID) [PMID 31995728]; LONP1 (BioGRID) [PMID 32877691]; LRPPRC (BioGRID) [PMID 32877691].
HSD17B10 interacts with LRRK2 (IntAct/BioGRID) [PMID 31046837]; LYRM9 (BioGRID) [PMID 22496890]; MAP1LC3B (IntAct) [PMID 20562859]; MAP3K7 (IntAct/BioGRID) [PMID 32707033]; MAP4K1 (IntAct/BioGRID) [PMID 29128334]; MAPT (IntAct) [PMID 35063084]; MAT2A (IntAct/BioGRID) [PMID 29128334, 35831314]; MCM2 (IntAct/BioGRID) [PMID 25963833, 29128334]; MCM3 (IntAct/BioGRID) [PMID 29128334]; MCM4 (IntAct/BioGRID) [PMID 29128334]; MCM5 (IntAct/BioGRID) [PMID 29128334]; MDH1 (BioGRID) [PMID 22496890]; MDH2 (IntAct/BioGRID) [PMID 29128334, 32877691]; MEPCE (BioGRID) [PMID 29845934]; METTL17 (BioGRID) [PMID 32877691]; MGST3 (IntAct) [PMID 29568061]; MOB1B (IntAct/BioGRID) [PMID 29128334]; MRM1 (BioGRID) [PMID 29568061]; MRPL58 (IntAct/BioGRID) [PMID 20186120, 32877691]; MRPS26 (BioGRID) [PMID 32877691]; MRRF (BioGRID) [PMID 32877691]; MSN (BioGRID) [PMID 26344197]; MTERF3 (BioGRID) [PMID 32877691]; MTG2 (BioGRID) [PMID 32877691]; MTIF2 (BioGRID) [PMID 32877691].
HSD17B10 interacts with MTNAP1 (BioGRID) [PMID 32877691]; MTRES1 (BioGRID) [PMID 32877691]; MTRF1L (BioGRID) [PMID 32877691]; MTRFR (BioGRID) [PMID 32877691]; MYC (BioGRID) [PMID 36424410]; MYL1 (IntAct/BioGRID) [PMID 29128334]; MYL12A (IntAct/BioGRID) [PMID 29128334]; MYL6 (BioGRID) [PMID 26344197]; MYO6 (IntAct/BioGRID) [PMID 29128334]; MYO9A (BioGRID) [PMID 32203420]; NAA50 (IntAct/BioGRID) [PMID 29128334]; NACA (IntAct/BioGRID) [PMID 29128334]; NAMPT (IntAct/BioGRID) [PMID 29128334]; NAP1L1 (IntAct/BioGRID) [PMID 29128334]; NAP1L4 (IntAct/BioGRID) [PMID 29128334]; NCBP1 (IntAct/BioGRID) [PMID 29128334]; NCF1 (IntAct/BioGRID) [PMID 30833792]; NEK4 (IntAct/BioGRID) [PMID 25798074]; NOP10 (IntAct/BioGRID) [PMID 29128334]; NOP56 (IntAct/BioGRID) [PMID 26496610]; NOP58 (IntAct/BioGRID) [PMID 29128334]; NR2C2 (BioGRID) [PMID 30463901]; NTRK1 (BioGRID) [PMID 25921289]; NUDCD2 (BioGRID) [PMID 32665550]; OBSL1 (BioGRID) [PMID 24711643].
HSD17B10 interacts with OGDH (BioGRID) [PMID 22496890]; OTUB1 (IntAct/BioGRID) [PMID 26752685, 29128334]; P4HB (BioGRID) [PMID 26344197]; PABPC1 (IntAct/BioGRID) [PMID 29128334]; PAGE4 (BioGRID) [PMID 32698014]; PARK7 (IntAct/BioGRID) [PMID 29128334]; PCDH7 (BioGRID) [PMID 36762613]; PCM1 (BioGRID) [PMID 35384245]; PCMT1 (IntAct/BioGRID) [PMID 29128334]; PCNA (IntAct) [PMID 26030842]; PDCD6IP (IntAct/BioGRID) [PMID 29128334]; PDHA1 (BioGRID) [PMID 22496890, 34079125]; PDHB (BioGRID) [PMID 22496890]; PDHX (BioGRID) [PMID 22496890]; PDIA6 (IntAct/BioGRID) [PMID 29128334]; PDK1 (IntAct/BioGRID) [PMID 29568061]; PEDS1 (BioGRID) [PMID 29128334]; PEDS1-UBE2V1 (BioGRID) [PMID 29128334]; PER2 (BioGRID) [PMID 35122331]; PGRMC1 (IntAct/BioGRID) [PMID 29128334]; PHB1 (BioGRID) [PMID 26344197, 27025967]; PIAS1 (BioGRID) [PMID 34537242]; PIH1D1 (BioGRID) [PMID 28515276]; PINK1 (BioGRID) [PMID 25591737, 31300519]; PIP4K2C (IntAct/BioGRID) [PMID 29128334].
HSD17B10 interacts with PITPNB (IntAct/BioGRID) [PMID 29128334]; PLEKHA4 (BioGRID) [PMID 31091453]; PLP2 (IntAct/BioGRID) [PMID 29128334]; PMPCA (BioGRID) [PMID 32877691]; PMPCB (BioGRID) [PMID 31536960, 32877691]; POLR2E (IntAct/BioGRID) [PMID 29128334]; POLR2H (IntAct/BioGRID) [PMID 29128334]; POTEKP (IntAct) [PMID 29128334]; POU2F1 (BioGRID) [PMID 27465491]; PPIA (IntAct/BioGRID) [PMID 29128334]; PPIB (BioGRID) [PMID 26344197]; PPP1CA (IntAct/BioGRID) [PMID 29128334]; PPP2R1A (IntAct/BioGRID) [PMID 29128334]; PPP2R5A (BioGRID) [PMID 26186194, 28514442]; PPP2R5B (BioGRID) [PMID 26186194, 28514442]; PRDX2 (IntAct/BioGRID) [PMID 29128334]; PRDX3 (IntAct/BioGRID) [PMID 29128334]; PRDX6 (IntAct/BioGRID) [PMID 29128334]; PRKN (BioGRID) [PMID 25591737, 35256949, 35509820]; PRMT1 (BioGRID) [PMID 34728620]; PRORP (IntAct) [PMID 18984158, 29880640]; PRPF19 (IntAct/BioGRID) [PMID 29128334]; PRPF8 (BioGRID) [PMID 28515276]; PRPH (IntAct/BioGRID) [PMID 29128334]; PSMB1 (BioGRID) [PMID 26344197].
HSD17B10 interacts with PSMC1 (IntAct/BioGRID) [PMID 29128334]; PSMC4 (IntAct/BioGRID) [PMID 29128334]; PSMC5 (IntAct/BioGRID) [PMID 29128334]; PSMC6 (IntAct/BioGRID) [PMID 29128334]; PSMD1 (IntAct/BioGRID) [PMID 29128334]; PSMD11 (IntAct/BioGRID) [PMID 29128334]; PSMD12 (IntAct/BioGRID) [PMID 29128334]; PSMD14 (IntAct/BioGRID) [PMID 29128334]; PSMD3 (IntAct/BioGRID) [PMID 29128334]; PSMD6 (IntAct/BioGRID) [PMID 29128334]; PSMD7 (IntAct/BioGRID) [PMID 29128334]; PSME2 (IntAct/BioGRID) [PMID 29128334]; PSME3 (IntAct/BioGRID) [PMID 29128334]; PTBP1 (IntAct/BioGRID) [PMID 26344197, 29128334]; PTEN (BioGRID) [PMID 31685992]; PTPN11 (IntAct) [PMID 31585087]; PYGL (BioGRID) [PMID 22496890]; QDPR (BioGRID) [PMID 26344197]; RAB11A (IntAct/BioGRID) [PMID 29128334]; RAB8A (BioGRID) [PMID 26344197]; RAB8B (BioGRID) [PMID 26344197]; RAC1 (IntAct/BioGRID) [PMID 29128334, 31871319]; RAC3 (BioGRID) [PMID 31871319]; RALY (IntAct/BioGRID) [PMID 29128334]; RBBP7 (IntAct/BioGRID) [PMID 29128334].
HSD17B10 interacts with RBM39 (BioGRID) [PMID 28302793]; RBMXL2 (IntAct/BioGRID) [PMID 29128334]; RC3H1 (BioGRID) [PMID 30209976]; RCHY1 (BioGRID) [PMID 34091597]; RCN1 (BioGRID) [PMID 26344197]; RDX (BioGRID) [PMID 26344197]; RECQL4 (BioGRID) [PMID 29229926]; RET (IntAct/BioGRID) [PMID 35384245]; RHOA (IntAct/BioGRID) [PMID 29128334, 31871319]; RHOB (BioGRID) [PMID 31871319]; RHOG (BioGRID) [PMID 31871319]; RHOH (BioGRID) [PMID 31871319]; RHOJ (BioGRID) [PMID 31871319]; RIGI (BioGRID) [PMID 32513696]; RNH1 (BioGRID) [PMID 35831314]; RNPS1 (IntAct/BioGRID) [PMID 29128334]; RPL10A (IntAct/BioGRID) [PMID 29128334]; RPL30 (IntAct/BioGRID) [PMID 29128334]; RPUSD4 (BioGRID) [PMID 32877691]; RTCB (IntAct/BioGRID) [PMID 29128334]; RTN4 (BioGRID) [PMID 26344197]; RUVBL1 (IntAct/BioGRID) [PMID 26344197, 29128334]; RUVBL2 (IntAct/BioGRID) [PMID 29128334]; SCYL2 (BioGRID) [PMID 35831314]; SDHA (IntAct/BioGRID) [PMID 29128334].
HSD17B10 interacts with SEC31A (BioGRID) [PMID 26344197]; SERBP1 (IntAct/BioGRID) [PMID 29128334]; SERPINH1 (IntAct/BioGRID) [PMID 29128334]; SF3B6 (IntAct/BioGRID) [PMID 29128334]; SFXN1 (IntAct/BioGRID) [PMID 29568061, 34079125]; SIRT3 (BioGRID) [PMID 31108370]; SIRT4 (IntAct) [PMID 25525879]; SLC12A4 (BioGRID) [PMID 26344197]; SMU1 (BioGRID) [PMID 37689310]; SNAI1 (BioGRID) [PMID 29331416]; SNU13 (IntAct/BioGRID) [PMID 29128334]; SOCS1 (BioGRID) [PMID 29991678]; SOX2 (IntAct/BioGRID) [PMID 23667531]; SPIN1 (IntAct/BioGRID) [PMID 29128334]; SSB (BioGRID) [PMID 33961781, 35271311]; SSBP1 (BioGRID) [PMID 32877691]; STAU1 (BioGRID) [PMID 36232890]; STIP1 (BioGRID) [PMID 26344197, 33239621]; SUMO2 (IntAct/BioGRID) [PMID 29128334]; SYK (IntAct/BioGRID) [PMID 32707033]; TACO1 (BioGRID) [PMID 32877691]; TAF1 (BIND) [PMID 12808131]; TAGLN (IntAct/BioGRID) [PMID 26344197, 32774160]; TAGLN2 (IntAct/BioGRID) [PMID 26344197, 29128334]; TAGLN3 (BioGRID) [PMID 26344197].
HSD17B10 interacts with TAPT1 (BioGRID) [PMID 22496890]; TARDBP (BioGRID) [PMID 26344197]; TBRG4 (BioGRID) [PMID 32877691]; TCF7L2 (IntAct/BioGRID) [PMID 30833792]; TENT5C (BioGRID) [PMID 32963011]; TFAM (BioGRID) [PMID 32877691]; TGDS (BioGRID) [PMID 22939629]; TGS1 (BioGRID) [PMID 22496890]; TIPARP (BioGRID) [PMID 35439318]; TKT (BioGRID) [PMID 26344197]; TMED10 (IntAct/BioGRID) [PMID 29128334]; TMEM70 (BioGRID) [PMID 32877691]; TOMM20 (BioGRID) [PMID 25591737]; TOMM22 (BioGRID) [PMID 25591737]; TOMM40 (BioGRID) [PMID 25591737, 26344197]; TPD52L2 (BioGRID) [PMID 26344197]; TPI1 (IntAct/BioGRID) [PMID 29128334, 31536960]; TRAF3IP2 (BioGRID) [PMID 22496890]; TRAF5 (BioGRID) [PMID 22496890]; TRAF6 (BioGRID) [PMID 22496890]; TRAP1 (IntAct/BioGRID) [PMID 29128334, 34079125]; TRIM14 (BioGRID) [PMID 29053956]; TRIM28 (IntAct/BioGRID) [PMID 29128334]; TRIM67 (BioGRID) [PMID 36215168]; TRIP6 (BioGRID) [PMID 26344197].
HSD17B10 interacts with TRMT10C (IntAct/BioGRID) [PMID 18984158, 28514442, 29880640, 33961781]; TRMT61B (IntAct/BioGRID) [PMID 29568061]; TRUB2 (BioGRID) [PMID 32877691]; TSFM (BioGRID) [PMID 32877691]; TUFM (BioGRID) [PMID 32877691]; UBA1 (IntAct/BioGRID) [PMID 26344197, 29128334]; UBA2 (IntAct/BioGRID) [PMID 29128334]; UBE2D1 (IntAct/BioGRID) [PMID 21900206]; UBE2M (BioGRID) [PMID 28581483]; UBE2V1 (IntAct/BioGRID) [PMID 29128334]; UCHL3 (BioGRID) [PMID 26344197]; UFL1 (BioGRID) [PMID 32807901]; VAPA (BioGRID) [PMID 26344197]; VCAM1 (IntAct) [PMID 22623428]; VCL (IntAct/BioGRID) [PMID 29128334]; WDR76 (BioGRID) [PMID 31353912]; WTAP (IntAct/BioGRID) [PMID 29507755]; WWOX (BioGRID) [PMID 24550385, 30619736]; WWP2 (BioGRID) [PMID 31048545]; XRCC5 (IntAct/BioGRID) [PMID 29128334]; XRCC6 (IntAct/BioGRID) [PMID 29128334]; ZRANB1 (BioGRID) [PMID 35944360].
HSD17B10 is affected by magnesium(2+) (IntAct) [PMID 14681455, 23042678, 29880640, 34489609]; tRNA precursor (IntAct) [PMID 14681455, 23042678, 29880640, 34489609].
HSD17B10 is in a complex with PRORP (IntAct/CORUM) [PMID 14681455, 18984158, 23042678, 29880640, 34489609]; TRMT10C (IntAct/CORUM) [PMID 14681455, 18984158, 23042678, 29040705, 29880640, 34489609].